Organism: Xenopus laevis
Source: Alliance of Genome Resources disease annotations
Evidence codes: IEA electronic annotation

Associated genes (1):
- nanos1.L (nanos homolog 1 L homeolog): implicated via orthology, IEA based on NANOS1 (Hsa)

Disease: spermatogenic failure 12
A spermatogenic failure that is characterized by autosomal dominant inheritance of azoospermia or severe oligoasthenoteratozoospermia and in some cases a Sertolic cell-only phenotype that has material basis in heterozygous mutation in the NANOS1 gene on chromosome 10q26.
Identifier: DOID:0070171
Synonyms: NANOS1-RELATED DISORDER; SPGF12
Parent terms: is a autosomal dominant disease; is a spermatogenic failure
